Relations of Homo sapiens UBE3A in curated interaction databases, through Pathway Commons

UBE3A interacts with ACACA (BioGRID) [PMID 35831314]; ACOT7 (BioGRID) [PMID 29511261]; ACTA1 (BioGRID) [PMID 16051665]; ACTA2 (BioGRID) [PMID 26506232]; ACTB (BioGRID) [PMID 26506232]; ACTBL2 (IntAct/BioGRID) [PMID 26506232, 29426014, 31329371]; ACTR3 (BioGRID) [PMID 26506232]; ADRM1 (BioGRID) [PMID 24743594]; AFTPH (IntAct/BioGRID) [PMID 21900206]; AHNAK (BioGRID) [PMID 29511261]; AHSP (IntAct/BioGRID) [PMID 25416956]; AIMP2 (BioGRID) [PMID 29511261]; ALDH1A2 (BioGRID) [PMID 32545848]; ALOX12B (BioGRID) [PMID 33961781]; ANKRD49 (BioGRID) [PMID 33961781]; ANXA1 (BioGRID) [PMID 19204938]; ANXA2 (BioGRID) [PMID 16051665]; AOC2 (BioGRID) [PMID 25416956]; APP (BioGRID) [PMID 21832049]; AR (DIP/BioGRID/HPRD) [PMID 9891052, 16254014, 27903893, 36109631]; ARC (BioGRID) [PMID 23671107]; ARHGDIB (BioGRID) [PMID 26506232]; ARHGEF15 (BioGRID) [PMID 21029865]; ARPC1B (BioGRID) [PMID 22863883]; ASAP3 (IntAct/BioGRID) [PMID 25416956].
UBE3A interacts with ASPM (BioGRID) [PMID 21633703]; ATG16L1 (BioGRID) [PMID 37689310]; ATG9A (IntAct/BioGRID) [PMID 25416956]; ATP1A1 (BioGRID) [PMID 29511261]; ATP1A3 (BioGRID) [PMID 29511261]; ATP1A4 (BioGRID) [PMID 29511261]; AWAT2 (BioGRID) [PMID 33961781]; BAK1 (IntAct) [PMID 9881696]; BARD1 (BioGRID) [PMID 12890688]; BBS1 (BioGRID) [PMID 33961781]; BCCIP (BioGRID) [PMID 29511261]; BLK (BioGRID/HPRD) [PMID 10449731]; BMAL1 (BioGRID) [PMID 24728990, 25660546]; BMAL2 (BioGRID) [PMID 25660546]; BMI1 (BioGRID) [PMID 29202468]; BPY2 (BioGRID/HPRD) [PMID 12207887]; BPY2B (BioGRID/HPRD) [PMID 12207887]; BPY2C (BioGRID/HPRD) [PMID 12207887]; BRCA1 (BioGRID) [PMID 12890688]; BRD4 (BioGRID) [PMID 32416067]; BTF3L4 (BioGRID) [PMID 22863883]; CA10 (BioGRID) [PMID 33961781]; CAD (BioGRID) [PMID 35831314]; CALM1 (BioGRID) [PMID 16051665, 22645313, 26506232]; CALM2 (BioGRID) [PMID 16051665, 22645313, 26506232].
UBE3A interacts with CALM3 (BioGRID) [PMID 16051665, 22645313, 26506232]; CALR (BioGRID) [PMID 26506232]; CAPN3 (IntAct/BioGRID) [PMID 21653829]; CARHSP1 (BioGRID) [PMID 29511261]; CCAR2 (BioGRID) [PMID 35831314]; CCDC74A (BioGRID) [PMID 33961781]; CCDC92 (BioGRID) [PMID 33961781]; CCNF (BioGRID) [PMID 36114006]; CCP110 (IntAct) [PMID 29426014]; CCT4 (IntAct) [PMID 29426014]; CDK1 (BioGRID) [PMID 29263404]; CDK4 (BioGRID) [PMID 29263404]; CDKN1B (BioGRID) [PMID 19591933]; CEBPA (BioGRID) [PMID 23598402]; CEBPZ (IntAct/BioGRID) [PMID 21900206]; CELA2B (IntAct/BioGRID) [PMID 26186194, 28514442, 33961781]; CEP170 (IntAct/BioGRID) [PMID 29426014]; CFTR (IntAct/BioGRID) [PMID 17110338, 19233847, 36012204]; CGGBP1 (IntAct/BioGRID) [PMID 29426014]; CKB (BioGRID) [PMID 31329371]; CLTA (BioGRID) [PMID 29511261]; CLTC (BioGRID) [PMID 29511261]; CLU (BioGRID) [PMID 29511261]; COPS5 (BioGRID) [PMID 31950832]; COPS6 (BioGRID) [PMID 26318036].
UBE3A interacts with COPS7B (IntAct/BioGRID) [PMID 28514442, 33961781]; CRP (BioGRID) [PMID 32545848]; CSTPP1 (IntAct/BioGRID) [PMID 21900206]; CTBP2 (BioGRID) [PMID 29511261]; CTNNB1 (BioGRID) [PMID 27902311, 29263404, 35045253]; CUL4A (BioGRID) [PMID 32235678]; CYFIP1 (BioGRID) [PMID 35831314]; DAPK3 (BioGRID) [PMID 35368029]; DAZAP2 (IntAct/BioGRID) [PMID 29426014]; DBNL (BioGRID) [PMID 22863883]; DDI2 (BioGRID) [PMID 35358511]; DDX18 (BioGRID) [PMID 29511261]; DDX39B (BioGRID) [PMID 22939629]; DDX42 (BioGRID) [PMID 29511261]; DEK (BioGRID) [PMID 29511261]; DEPTOR (BioGRID) [PMID 35216969]; DISC1 (IntAct) [PMID 31413325]; DLAT (BioGRID) [PMID 29511261]; DLG1 (IntAct/BioGRID) [PMID 12444549, 16482544, 24550280]; DNMT1 (BioGRID) [PMID 29511261]; DOK4 (BioGRID) [PMID 33961781]; DR1 (BioGRID) [PMID 22863883]; DSTN (BioGRID) [PMID 29511261]; E2F1 (BioGRID) [PMID 28074012]; EAPP (IntAct/BioGRID/HPRD) [PMID 16713569].
UBE3A interacts with ECH1 (IntAct/BioGRID) [PMID 22645313, 29426014]; ECI2 (IntAct/BioGRID) [PMID 22645313, 29426014]; EEF1A2 (BioGRID) [PMID 31329371]; EEF1AKMT3 (BioGRID) [PMID 33961781]; EID1 (IntAct/BioGRID) [PMID 21900206]; EIF3C (IntAct/BioGRID) [PMID 22645313, 29426014]; EIF4A1 (IntAct/BioGRID) [PMID 22645313, 29426014]; EIF4G1 (IntAct/BioGRID) [PMID 21900206, 35831314]; EML1 (IntAct/BioGRID) [PMID 21653829]; ENO1 (BioGRID) [PMID 31329371]; ENO2 (BioGRID) [PMID 31329371]; EPB41L2 (BioGRID) [PMID 29511261]; EPB41L3 (BioGRID) [PMID 29511261]; ERC2 (BioGRID) [PMID 29426014]; ERCC6L2 (IntAct) [PMID 29426014]; ESR1 (DIP/BioGRID) [PMID 9891052, 16314411, 16772533, 22865929, 23542176, 29388081 and 2 more]; ESR2 (BioGRID) [PMID 17962381, 25408199, 33456993, 36109631]; ETF1 (BioGRID) [PMID 29511261]; ETV6 (BioGRID) [PMID 29426014]; FAF2 (IntAct/BioGRID) [PMID 18775313, 29263404, 35045253]; FAM133A (BioGRID) [PMID 33961781]; FAM167A (IntAct/BioGRID) [PMID 28514442, 33961781]; FBLN1 (IntAct) [PMID 12200142]; FBXO32 (BioGRID) [PMID 33462405]; FOXP1 (BioGRID) [PMID 29426014].
UBE3A interacts with FUZ (IntAct/BioGRID) [PMID 28514442, 33961781]; GART (BioGRID) [PMID 29511261]; GFAP (BioGRID) [PMID 26506232]; GMCL2 (BioGRID) [PMID 33961781]; GNE (BioGRID) [PMID 29511261]; GOLGA3 (BioGRID) [PMID 16051665]; GSK3B (BioGRID) [PMID 27902311]; GTF3C1 (BioGRID) [PMID 26506232]; H1-4 (IntAct/BioGRID) [PMID 22645313, 29426014]; H2AC4 (IntAct) [PMID 29426014]; H2AC8 (IntAct) [PMID 29426014]; H2BC12 (IntAct) [PMID 29426014]; H2BC18 (IntAct/BioGRID) [PMID 30021884]; HACD3 (BioGRID) [PMID 29511261]; HAL (BioGRID) [PMID 33961781]; HAT1 (BioGRID) [PMID 29511261, 35831314]; HBA1 (IntAct/BioGRID) [PMID 21900206]; HBA2 (IntAct/BioGRID) [PMID 21900206]; HERC2 (IntAct/BioGRID) [PMID 21493713, 22645313, 25476789, 29426014, 30257870, 30279242]; HERC5 (BioGRID) [PMID 34147029]; HIF1AN (IntAct/BioGRID) [PMID 22645313, 24981860, 26972000, 28514442, 29426014, 33961781]; HPCAL4 (IntAct/BioGRID) [PMID 21900206]; HSF1 (BioGRID) [PMID 22863883]; HSP90AB1 (BioGRID) [PMID 26506232]; HSPA1A (BioGRID) [PMID 22645313].
UBE3A interacts with HSPA1B (BioGRID) [PMID 22645313]; HSPA2 (BioGRID) [PMID 31329371]; HSPA4 (BioGRID) [PMID 19233847, 23040663]; HSPA5 (BioGRID) [PMID 26506232]; HSPA7 (BioGRID) [PMID 22645313]; HSPA8 (BioGRID) [PMID 19233847]; IDH1 (IntAct) [PMID 32814053]; IGLC7 (IntAct) [PMID 29426014]; IL24 (BioGRID) [PMID 32545848]; IPO11 (BioGRID) [PMID 22863883]; IRF1 (BioGRID) [PMID 30690483]; IRF2 (BioGRID) [PMID 30690483]; IRF3 (BioGRID) [PMID 30690483]; JADE1 (IntAct/BioGRID/HPRD) [PMID 16713569, 21900206, 24722188]; KDELR1 (IntAct/BioGRID) [PMID 28514442, 33961781]; KDM2A (IntAct) [PMID 29426014]; KHDRBS1 (BioGRID) [PMID 29511261]; KLHL38 (IntAct/BioGRID) [PMID 25416956]; KLK7 (BioGRID) [PMID 33961781]; KRT1 (BioGRID) [PMID 26506232]; KRT5 (BioGRID) [PMID 26506232]; KRT6B (IntAct/BioGRID) [PMID 26506232, 29426014]; KRT7 (BioGRID) [PMID 26506232]; KRT72 (IntAct) [PMID 29426014]; KRT9 (BioGRID) [PMID 26506232].
UBE3A interacts with KTN1 (IntAct) [PMID 29426014]; LARS1 (IntAct) [PMID 29426014]; LCK (BioGRID) [PMID 10449731]; LCN1 (IntAct/BioGRID) [PMID 29426014]; LCN2 (BioGRID) [PMID 31329371]; LIN28A (BioGRID) [PMID 29511261]; LMBR1L (BioGRID) [PMID 31073040]; LPP (BioGRID) [PMID 22863883]; LRSAM1 (BioGRID) [PMID 22863883]; LSM1 (BioGRID) [PMID 22863883]; LSM5 (BioGRID) [PMID 22939629]; MAGEA1 (IntAct/BioGRID) [PMID 26186194, 28514442, 33961781]; MAGEA12 (IntAct/BioGRID) [PMID 29426014]; MAGEA8 (IntAct/BioGRID) [PMID 24722188]; MAGI1 (IntAct) [PMID 12444549]; MAP7D1 (IntAct) [PMID 29426014]; MAP7D2 (IntAct/BioGRID) [PMID 28514442, 33961781]; MAPK1 (BioGRID) [PMID 29263404]; MAPK10 (IntAct/BioGRID) [PMID 21653829]; MAPK6 (IntAct/BioGRID) [PMID 22645313, 26972000, 29426014]; MARF1 (IntAct/BioGRID) [PMID 32296183]; MCM4 (IntAct) [PMID 29426014]; MCM6 (IntAct/BioGRID) [PMID 21653829, 29426014, 32545848]; MCM7 (BioGRID/HPRD) [PMID 9852095]; MDM1 (BioGRID) [PMID 26506232].
UBE3A interacts with MDM2 (BioGRID) [PMID 11486026]; MDM4 (BioGRID) [PMID 35150860]; MEF2C (IntAct) [PMID 31988313]; MEOX1 (IntAct) [PMID 29426014]; MEOX2 (IntAct/BioGRID) [PMID 24722188, 29426014]; METTL1 (BioGRID) [PMID 22863883]; MID2 (IntAct) [PMID 29426014]; MNT (BioGRID) [PMID 26506232]; MRPL9 (BioGRID) [PMID 29511261]; MSTO1 (BioGRID) [PMID 32545848]; MTAP (IntAct/BioGRID) [PMID 22645313, 29426014]; MTUS1 (IntAct) [PMID 29426014]; MYC (BioGRID) [PMID 29467282]; MYCBP (BioGRID) [PMID 31329371]; MYCBP2 (BioGRID) [PMID 16051665]; MYH9 (BioGRID) [PMID 16051665, 35114328, 35831314]; NBPF14 (BioGRID) [PMID 32296183]; NCOA3 (BioGRID) [PMID 16951183]; NDUFA13 (BioGRID) [PMID 21765936]; NELFCD (BioGRID) [PMID 17131388, 21988832]; NEURL4 (IntAct/BioGRID) [PMID 22645313, 29426014, 30257870]; NOMO2 (IntAct/BioGRID) [PMID 21900206]; NOP58 (BioGRID) [PMID 29511261]; NPLOC4 (BioGRID) [PMID 22863883]; NPM1 (BioGRID) [PMID 16713569, 33995501].
UBE3A interacts with NR3C1 (DIP/BioGRID) [PMID 9891052, 31182584, 36109631, 36613751]; NR3C2 (BioGRID) [PMID 36109631]; NR4A3 (IntAct/BioGRID) [PMID 32296183]; NRBP1 (BioGRID) [PMID 35831314]; NSUN2 (IntAct/BioGRID) [PMID 28514442, 29511261, 33961781]; NTRK1 (BioGRID) [PMID 25921289]; NUMBL (BioGRID) [PMID 31329371]; OLA1 (BioGRID) [PMID 29511261]; OR2M7 (BioGRID) [PMID 33961781]; OR5M8 (BioGRID) [PMID 33961781]; OR6T1 (BioGRID) [PMID 33961781]; P3H1 (BioGRID) [PMID 22863883]; PABPN1 (BioGRID) [PMID 29511261]; PAICS (BioGRID) [PMID 31329371]; PARVA (IntAct/BioGRID) [PMID 21900206]; PAX5 (IntAct/BioGRID) [PMID 29426014]; PAX6 (IntAct/BioGRID) [PMID 29426014]; PBRM1 (BioGRID) [PMID 35368029]; PDCD4 (BioGRID) [PMID 35831314]; PDE1B (IntAct/BioGRID) [PMID 21900206]; PDIA3 (BioGRID) [PMID 26506232]; PDIA6 (BioGRID) [PMID 26506232]; PGK1 (BioGRID) [PMID 31329371]; PGR (DIP/BioGRID/HPRD) [PMID 9891052, 36109631]; PHB1 (IntAct) [PMID 29426014].
UBE3A interacts with PHKA2 (BioGRID) [PMID 16051665]; PHKB (BioGRID) [PMID 16051665]; PHKG1 (BioGRID) [PMID 16051665]; PHKG2 (BioGRID) [PMID 16051665]; PIGF (BioGRID) [PMID 33961781]; PIP (IntAct/BioGRID) [PMID 29426014]; PIPSL (BioGRID) [PMID 22645313]; PKM (BioGRID) [PMID 31329371]; PLAUR (IntAct/BioGRID) [PMID 26186194, 28514442, 33961781]; PLEKHA4 (BioGRID) [PMID 31091453]; PML (BioGRID) [PMID 16713569, 19325566, 33995501]; POLE4 (IntAct/BioGRID) [PMID 21900206]; POTEF (IntAct) [PMID 29426014]; PPFIA1 (BioGRID) [PMID 35831314]; PPIA (BioGRID) [PMID 31329371]; PPP1R3F (BioGRID) [PMID 31329371]; PRAG1 (IntAct/BioGRID) [PMID 21900206]; PRDX1 (BioGRID) [PMID 20589759]; PRELID3A (BioGRID) [PMID 33961781]; PRKACA (BioGRID) [PMID 28835500, 35368029]; PRMT1 (BioGRID) [PMID 34728620]; PRMT5 (BioGRID) [PMID 29263404]; PROP1 (IntAct) [PMID 29426014]; PRSS1 (BioGRID) [PMID 31329371]; PSAP (IntAct/BioGRID) [PMID 21900206].
UBE3A interacts with PSMA1 (BioGRID/HPRD) [PMID 10983987, 22645313, 29426014, 30257870, 35831314]; PSMA2 (BioGRID/HPRD) [PMID 10983987, 22645313, 29426014, 30257870, 35831314]; PSMA3 (BioGRID) [PMID 22645313, 29426014, 30257870]; PSMA4 (BioGRID) [PMID 22645313, 29426014, 30257870]; PSMA5 (IntAct/BioGRID) [PMID 22645313, 29426014, 30257870]; PSMA6 (BioGRID/HPRD) [PMID 10983987, 22645313, 29426014, 30257870, 35831314]; PSMA7 (BioGRID) [PMID 22645313, 29426014, 30257870]; PSMB1 (BioGRID) [PMID 22645313, 29426014, 30257870]; PSMB2 (BioGRID) [PMID 22645313, 29426014, 30257870, 32723828]; PSMB3 (BioGRID) [PMID 22645313, 29426014, 30257870]; PSMB4 (BioGRID) [PMID 22645313, 29426014, 30257870]; PSMB5 (BioGRID) [PMID 22645313, 29426014, 30257870]; PSMB6 (BioGRID) [PMID 22645313, 29426014, 30257870]; PSMB7 (BioGRID) [PMID 22645313, 29426014, 30257870]; PSMB8 (BioGRID) [PMID 29426014]; PSMC1 (IntAct/BioGRID) [PMID 22645313, 26496610, 29426014, 29511261, 30257870]; PSMC2 (BioGRID) [PMID 22645313, 29426014, 30257870]; PSMC3 (BioGRID) [PMID 22645313, 24743594, 29426014, 30257870]; PSMC4 (BioGRID) [PMID 22645313, 29426014, 30257870, 32157086, 35271311]; PSMC5 (BioGRID) [PMID 22645313, 29426014, 30257870]; PSMC6 (BioGRID) [PMID 22645313, 29426014, 30257870]; PSMD1 (BioGRID) [PMID 22645313, 29426014, 30257870]; PSMD10 (BioGRID) [PMID 22645313, 29426014, 33961781]; PSMD11 (BioGRID) [PMID 22645313, 29426014, 30257870]; PSMD12 (BioGRID) [PMID 22645313, 29426014, 30257870, 33961781].
UBE3A interacts with PSMD13 (BioGRID) [PMID 22645313, 29426014, 30257870, 33961781]; PSMD14 (IntAct/BioGRID) [PMID 17323924, 22645313, 24743594, 26496610, 28821611, 29426014 and 4 more]; PSMD2 (BioGRID) [PMID 22645313, 28559284, 29426014, 30257870]; PSMD3 (BioGRID) [PMID 16051665, 22645313, 29426014, 30257870]; PSMD4 (IntAct/BioGRID) [PMID 19240029, 21653829, 22350919, 22645313, 24743594, 25633294 and 6 more]; PSMD5 (BioGRID) [PMID 29426014]; PSMD6 (BioGRID) [PMID 22645313, 29426014, 30257870, 32025036]; PSMD7 (BioGRID) [PMID 22645313, 29426014, 30257870]; PSMD8 (BioGRID) [PMID 22645313, 29426014, 30257870]; PSME4 (BioGRID) [PMID 22645313, 30257870]; PTCD3 (IntAct/BioGRID) [PMID 29426014]; PTPN2 (BioGRID) [PMID 22645313]; PTPN3 (BioGRID) [PMID 17166906]; PXMP2 (BioGRID) [PMID 34079125]; PXN (IntAct) [PMID 7624774, 9467941]; PYM1 (BioGRID) [PMID 29511261]; RAB1A (BioGRID) [PMID 29426014]; RAD23A (IntAct/BioGRID) [PMID 9153201, 10373495, 15263005, 17426036, 19013454, 23671107 and 5 more]; RAD23B (IntAct/BioGRID) [PMID 10373495, 22645313, 29426014]; RAP1GAP (BioGRID) [PMID 34952616]; RARA (IntAct/DIP/BioGRID/HPRD) [PMID 9891052, 16713569, 33995501]; RBM14 (IntAct) [PMID 29426014]; RCN2 (IntAct) [PMID 7624774]; RHBDD2 (IntAct) [PMID 32296183]; RMI1 (IntAct/BioGRID) [PMID 21900206].
UBE3A interacts with RNASE7 (BioGRID) [PMID 33961781]; RNF152 (BioGRID) [PMID 31329371]; RNF2 (BioGRID) [PMID 20351251, 26216987, 30040487, 33542309]; RPH3A (IntAct/BioGRID) [PMID 28514442, 29426014, 33542309, 33961781]; RPL17 (IntAct) [PMID 29426014]; RPL21 (IntAct/BioGRID) [PMID 22645313, 29426014]; RPL22 (BioGRID) [PMID 29511261]; RPL29 (IntAct) [PMID 29426014]; RPL7 (BioGRID) [PMID 22645313]; RPS15A (BioGRID) [PMID 26506232]; RPS26 (IntAct) [PMID 29426014]; RPS27A (DIP) [PMID 21532592]; RPSA (IntAct) [PMID 29426014]; RSAD2 (BioGRID) [PMID 31812350]; RXFP1 (BioGRID) [PMID 33961781]; RYBP (BioGRID) [PMID 30040487]; S100A4 (BioGRID) [PMID 33961781]; SACS (BioGRID) [PMID 23671107]; SAE1 (BioGRID) [PMID 29511261]; SCAMP1 (IntAct/BioGRID/HPRD) [PMID 16713569]; SCRIB (IntAct/BioGRID) [PMID 11027293, 16482544]; SEM1 (IntAct/BioGRID) [PMID 24811749]; SENP3 (BioGRID) [PMID 26511642]; SEPTIN2 (BioGRID) [PMID 29511261]; SERBP1 (BioGRID) [PMID 29511261].
UBE3A interacts with SERHL2 (IntAct/BioGRID) [PMID 28514442, 33961781]; SERPINB2 (BioGRID) [PMID 32545848]; SET (BioGRID) [PMID 31329371]; SF3B3 (BioGRID) [PMID 22939629, 29511261]; SHBG (BIND/BioGRID/HPRD) [PMID 15862967]; SIRT6 (BioGRID) [PMID 29217762]; SLC25A1 (IntAct) [PMID 29426014]; SMAD4 (BioGRID) [PMID 31932471]; SMAD9 (BIND/HPRD) [PMID 15231748]; SMARCC2 (IntAct/BioGRID) [PMID 28514442, 33961781]; SNAPC3 (IntAct/BioGRID) [PMID 32296183]; SNX27 (BioGRID) [PMID 34315543]; SOD1 (BioGRID) [PMID 23040663]; SPINK1 (BioGRID) [PMID 26506232]; SRPRB (IntAct/BioGRID) [PMID 26186194, 28514442, 33961781]; SRSF9 (BioGRID) [PMID 22939629]; SUGT1 (IntAct/BioGRID) [PMID 29426014]; SUMO1 (BioGRID) [PMID 29511261]; SUMO3 (IntAct/BioGRID) [PMID 21900206]; SYAP1 (BioGRID) [PMID 35831314]; SYNCRIP (BioGRID) [PMID 29511261]; TALDO1 (BioGRID) [PMID 26506232]; TANGO6 (IntAct/BioGRID) [PMID 29426014]; TARDBP (BioGRID) [PMID 29511261]; TAT (IntAct/BioGRID) [PMID 24722188, 25416956, 25910212, 31515488, 32296183].
UBE3A interacts with TBC1D14 (IntAct/BioGRID) [PMID 21900206]; TCF19 (IntAct/BioGRID) [PMID 21900206]; TEPSIN (BioGRID) [PMID 33961781]; TIMP2 (IntAct) [PMID 29426014]; TIPARP (BioGRID) [PMID 35439318]; TLCD5 (BioGRID) [PMID 33961781]; TMEM14B (IntAct/BioGRID) [PMID 32296183]; TMEM31 (BioGRID) [PMID 33961781]; TNPO3 (BioGRID) [PMID 22939629]; TP53 (IntAct/DIP/BioGRID/HPRD) [PMID 1661671, 7708685, 7724550, 8090726, 8207801, 8380895 and 17 more]; TP53BP2 (IntAct/BioGRID) [PMID 29426014]; TRIM28 (BioGRID) [PMID 29955894]; TRIM65 (IntAct/BioGRID) [PMID 21900206]; TRIM67 (BioGRID) [PMID 36215168]; TRPV5 (IntAct/BioGRID) [PMID 26186194, 28514442, 33961781]; TSC2 (BioGRID) [PMID 15175323, 18298802]; TTC23L (IntAct/BioGRID) [PMID 29426014]; TTC3 (IntAct/BioGRID) [PMID 21900206]; TUBA1B (BioGRID) [PMID 22645313]; TUBB (BioGRID) [PMID 31329371]; TUBB2B (IntAct/BioGRID) [PMID 29426014]; TXNL1 (IntAct/BioGRID) [PMID 22645313, 22939629, 29426014]; UBA1 (IntAct) [PMID 25260751]; UBA2 (BioGRID) [PMID 29511261]; UBA52 (DIP) [PMID 21532592].
UBE3A interacts with UBAC2 (IntAct) [PMID 29426014]; UBB (IntAct/DIP/BioGRID) [PMID 21532592, 22645313, 25416956]; UBC (IntAct/DIP/BioGRID) [PMID 9575161, 21532592, 23439649, 27182664, 28190767, 28924046 and 1 more]; UBE2D1 (BioGRID/HPRD) [PMID 8090726, 8576257, 9450543, 9575161, 10066826, 14517261 and 7 more]; UBE2D2 (BioGRID) [PMID 7724550, 9182527, 9990509, 19325566, 23695783, 24743594 and 6 more]; UBE2D3 (BioGRID/HPRD) [PMID 9990509, 11486026, 23695783, 24743594, 31492752]; UBE2E1 (BioGRID/HPRD) [PMID 8576257, 9153201]; UBE2G1 (HPRD) [PMID 10558980]; UBE2G2 (HPRD) [PMID 10558980]; UBE2L3 (BIND/IntAct/DIP/BioGRID/HPRD) [PMID 8576257, 9153201, 9575161, 9688277, 9990509, 10373495 and 27 more]; UBE2L6 (BIND/BioGRID/HPRD) [PMID 9153201, 10558980, 17433363]; UBE2N (IntAct/BioGRID) [PMID 23695783, 25260751]; UBE2V1 (IntAct) [PMID 25260751]; UBE3C (IntAct/BioGRID) [PMID 22645313, 29426014]; UBQLN1 (IntAct/BioGRID/HPRD) [PMID 10983987, 29426014, 35358511]; UBQLN2 (IntAct/BioGRID/HPRD) [PMID 10983987, 29426014, 33277362]; UBR5 (BioGRID) [PMID 29511261]; UBTF (BioGRID) [PMID 29511261]; UBXN1 (IntAct/BioGRID) [PMID 18775313]; UCHL5 (IntAct/BioGRID) [PMID 22645313, 24743594, 26186194, 28514442, 29426014, 33961781 and 1 more]; UFD1 (BioGRID) [PMID 22939629]; UNC45A (BioGRID) [PMID 22939629]; USP14 (IntAct/BioGRID) [PMID 22939629, 29426014]; USP16 (BioGRID) [PMID 22645313]; UTRN (BioGRID) [PMID 35831314].
UBE3A interacts with VAPA (BioGRID) [PMID 29511261]; VASP (IntAct/BioGRID) [PMID 29426014]; VIRMA (BioGRID) [PMID 29507755]; WARS1 (BioGRID) [PMID 29511261]; WBP2 (BioGRID) [PMID 16772533]; WDCP (BioGRID) [PMID 16051665]; WDR4 (IntAct) [PMID 35914814]; WDR5 (BioGRID) [PMID 29511261]; XRCC6 (BioGRID) [PMID 16051665]; YOD1 (BioGRID) [PMID 23827681]; YTHDF2 (BioGRID) [PMID 29511261]; YWHAE (IntAct/BioGRID) [PMID 21900206]; YWHAG (BioGRID) [PMID 28835500]; YWHAH (BioGRID) [PMID 35831314]; YWHAZ (IntAct/BioGRID) [PMID 21900206]; ZFAND2B (BioGRID) [PMID 33961781]; ZFAND5 (IntAct/BioGRID) [PMID 22645313, 29426014]; ZFAND6 (IntAct) [PMID 29426014]; ZNF185 (BioGRID) [PMID 34421347]; ZNF250 (IntAct/BioGRID) [PMID 29426014]; ZNF366 (BioGRID) [PMID 33961781]; ZNF446 (IntAct/BioGRID) [PMID 29426014]; ZNF521 (BioGRID) [PMID 29426014]; ZNF746 (BioGRID) [PMID 25315684]; ZRANB1 (BioGRID) [PMID 33853758, 35944360].
UBE3A is in a complex with HERC2 (CORUM) [PMID 22645313]; MAPK6 (CORUM) [PMID 22645313]; NEURL4 (CORUM) [PMID 22645313]; PSMA1 (CORUM) [PMID 10983987]; PSMA2 (CORUM) [PMID 10983987]; PSMA6 (CORUM) [PMID 10983987]; UBQLN1 (CORUM) [PMID 10983987]; UBQLN2 (CORUM) [PMID 10983987].